Organism: Homo sapiens
Source: miEAA, miRTarBase mature

microRNAs (7):
hsa-miR-17-3p, hsa-miR-335-5p, hsa-miR-4252, hsa-miR-4418, hsa-miR-455-3p, hsa-miR-509-3-5p, hsa-miR-509-5p

microRNA set: ZNF221
